Set: Astrocytoma
Species: Homo sapiens
Database: Enrichr library GeDiPNet 2023
Set type: genes associated with a disease
Resource: http://gedipnet.bicnirrh.res.in/

Genes (45):
MSH3, ESR1, CDKN2A, FLCN, DLL3, PMS2, NTRK2, HIF1A, ERBB2, BRAF, KRAS, MET, SDHA, ACVR1, LATS2, KIAA1549, NOTCH2, LATS1, HEY1, IDH1, MMP3, PTPN11, NF2, IDH2, MSH6,
POT1, AR, NDRG1, HEY2, TP53, NF1, NOTCH1, APC, MSH2, BRCA2, MLH1, H3-3A, ESR2, TSC2, IFNG, MMP9, FGFR1, TSC1, NCOA3, HGF
